Disease: Rh deficiency syndrome
Species: Homo sapiens
Database: Alliance of Genome Resources disease annotations
Description: A hemolytic anemia that is characterized by deficiency of Rh antigens, has material basis in homozygous or compound heterozygous mutation in the RHAG gene on chromosome 6p12.
Identifier: DOID:0050641
Synonyms: RH-mod syndrome; RHN; Rh-null disease; RH-NULL HEMOLYTIC ANEMIA, REGULATOR TYPE; Rh-null, regulator type; Rh-null syndrome
Parent terms: is a syndrome; is a hemolytic anemia
Evidence codes: IAGP association of genotype and phenotype

Associated genes (1):
- RHAG (Rh associated glycoprotein): implicated, IAGP
